Relations of Homo sapiens LBH in curated interaction databases, through Pathway Commons

LBH interacts with ADD2 (BioGRID) [PMID 33961781]; CCDC97 (BioGRID) [PMID 33961781]; CRYAB (BioGRID) [PMID 20587334, 34000384]; DCAF13 (BioGRID) [PMID 33961781]; DHX16 (BioGRID) [PMID 33961781]; DHX38 (BioGRID) [PMID 33961781]; ELOA (BioGRID) [PMID 33961781]; ESF1 (BioGRID) [PMID 33961781]; GTF2F1 (BioGRID) [PMID 33961781]; GTF2F2 (BioGRID) [PMID 33961781]; HABP4 (BioGRID) [PMID 33961781]; HNRNPH1 (BioGRID) [PMID 26760575]; MAP9 (BioGRID) [PMID 33961781]; OTUD4 (BioGRID) [PMID 33961781]; PPP3CA (IntAct/BioGRID) [PMID 27880917]; PPP3CB (IntAct/BioGRID) [PMID 27880917]; PPP3CC (IntAct/BioGRID) [PMID 27880917]; PROX1 (IntAct/BioGRID) [PMID 21988832]; RBMXL1 (BioGRID) [PMID 33961781]; RIOK2 (BioGRID) [PMID 33961781]; RP9 (BioGRID) [PMID 33961781]; THEM4 (BioGRID) [PMID 33961781].